Compound: PIPERONYL BUTOXIDE
Species: Homo sapiens
Database: DSigDB
Evidence: PubChem bioassay activity

Targets (5):
- AHR (aryl hydrocarbon receptor): AhR Potency (uM) 20.3179 uM; Potency 21.6899 uM
- ALDH1A1 (aldehyde dehydrogenase 1 family member A1): Potency 10.0 uM
- CYP3A4 (cytochrome P450 family 3 subfamily A member 4): Potency 0.5012 uM
- NR1I2 (nuclear receptor subfamily 1 group I member 2): Potency 44.6684 uM
- TSHR (thyroid stimulating hormone receptor): Potency 31.6228 uM
